FAM57A
Homo sapiens, miEAA, NPInter mature

microRNAs (4):
hsa-miR-186-3p, hsa-miR-4458, hsa-miR-4500, hsa-miR-93-3p
